Hypodontia dysplasia of nails
Homo sapiens, Enrichr library Rare Diseases AutoRIF ARCHS4 Predictions

Set type: genes associated with a disease
Resource: https://amp.pharm.mssm.edu/geneshot/

Genes (200):
PERP, CPA4, ITGB4, NHSL3, CTNND1, ITGA3, PLXNB2, PLXNA1, SNX33, ESRP1, CDH1, SERINC2, DSC3, GJB5, GRHL3, KRT75, CLCA2, KLK7, CERS3, IGFL3, PSAPL1, LAD1, DSC1, PKP1, KRT17,
SLC12A4, LGALS7B, SERPINB5, ITGA2, SACK1G, KRT6A, KRTDAP, SEMA3F, FKBP9, LAMA3, RRBP1, ZDHHC5, CDC42BPB, MYO1C, SDC4, EPS8L2, RHBDF1, CAPNS2, F11R, SH3PXD2A, DUOXA1, LRRC8A, TANC1, FLNB, MYOF,
BCAR1, LGALS7, RAB11FIP5, JUP, JAG2, GPR87, FAT1, PTK7, KCTD11, KRT15, KLF5, PTGFRN, COL17A1, CEP170B, EVPL, DCBLD1, TINAGL1, ITPKC, SCEL, ITGB5, ANXA8, LAMC2, RARG, PPL, CTNNA1,
CWH43, COL16A1, C22orf23, GIPC1, OSMR, KIRREL1, THSD4, ITGA6, KPLCE, LSR, LAMB3, KRT6C, ACTN4, EPHA2, IVL, GJB2, GJB6, LAMB1, DMKN, ITGB1, KLK5, PARVA, DSG3, DSG1, TP63,
CD9, CD109, SPINT1, YAP1, NDST1, COL7A1, MYO1B, GJB3, DSP, ABCA12, SEC61A1, ANXA8L1, MICALL1, S100A14, SACK1B, LYPD3, EPHB4, COL4A5, FGFBP1, ALS2CL, MRC2, ITPR3, NECTIN1, CELSR1, CDSN,
IFFO2, MAP3K6, SHC1, AHNAK2, LAMB2, IL20RB, BNC1, ITGB6, HAS3, CD151, PTPRK, TRIM29, KRT6B, SERPINB13, BMP1, FKBP10, CLDN1, ZNF750, AGRN, HDLBP, C1orf116, PTHLH, SACK1H, CHPF, LAMA5,
TMEM63B, EXT2, LAMC1, DSG2, FERMT1, KRT14, NFE2L1, CNOT12, MMP10, FBLIM1, KRT1, PNLIPRP3, IRS1, KRT5, GJB4, TNS4, PPP1R13L, HR, PTPRF, SFN, AQP3, JAG1, SDC1, PXDN, DSC2,
AMOTL1, SEPTIN10, CDC42BPG, CAPN1, ACTN1, FN1, ARSI, IRF6, KRT16, FZD6, TACSTD2, FAT2, CALML3, SERPINH1, LIMA1, PKP3, GPC1, LY6D, NIBAN2, CDH3, AJUBA, GNG12, ADGRF4, ARHGEF5, WFDC5
